Set: Aberrant Origin Of The Right Subclavian Artery MP:0010465
Species: Mus musculus
Database: Enrichr library MGI Mammalian Phenotype Level 4 2024
Set type: genes associated with a phenotype
Resource: http://www.informatics.jax.org/

Genes (13):
- Aldh1a2 (aldehyde dehydrogenase family 1, subfamily A2)
- Cited2 (Cbp/p300-interacting transactivator, with Glu/Asp-rich carboxy-terminal domain, 2)
- Crkl (Crk like proto-oncogene, adaptor protein)
- Ece1 (endothelin converting enzyme 1)
- Ednra (endothelin receptor type A)
- Fbln1 (fibulin 1)
- Fgf15 (fibroblast growth factor 15)
- Tbx1 (T-box 1)
- MORC2
- Pax9 (paired box 9)
- Plxnd1 (plexin D1)
- Tgfb2 (transforming growth factor, beta 2)
- Vangl2 (VANGL planar cell polarity 2)
